Phenotype: nutrient uptake: decreased rate (L-histidine)
Species: Saccharomyces cerevisiae S288C
Database: Saccharomyces Genome Database phenotype annotations
Parent terms: is a nutrient uptake: decreased rate

Genes whose perturbation gives this phenotype (6):
- DLT1 (Dlt1p): null, classical genetics, high pressure (25MPa), rate of histidine transport, reduced to 64% by high pressure perturbation in wt cells, is further re PMID:31797992
- MTC6 (Mtc6p): null, classical genetics, high pressure (25MPa), rate of histidine transport, reduced to 64% by high pressure perturbation in wt cells, is further re PMID:31797992
- MTC2 (Mtc2p): null, classical genetics, high pressure (25MPa), rate of histidine transport, reduced to 64% by high pressure perturbation in wt cells, is further re PMID:31797992
- CSF1 (Csf1p): null, classical genetics, high pressure (25MPa), rate of histidine transport, reduced to 64% by high pressure perturbation in wt cells, is further re PMID:31797992
- MTC4 (Mtc4p): null, classical genetics, high pressure (25MPa), rate of histidine transport, reduced to 64% by high pressure perturbation in wt cells, is further re PMID:31797992
- MAY24 (May24p): null, classical genetics, high pressure (25MPa), rate of histidine transport, reduced to 64% by high pressure perturbation in wt cells, is further re PMID:31797992
